Organism: Danio rerio
Source: FishEnrichr library Phenotype GeneRIF Predicted zscore
Set type: genes predicted for the term from their co-expression with genes already linked to it

Genes (116):
- acvr2ba (activin A receptor type 2Ba)
- akap12b (A-kinase anchoring protein 12b)
- apela (apelin receptor early endogenous ligand)
- asb11 (ankyrin repeat and SOCS box containing 11)
- aurka (aurora kinase A)
- axin1 (axin 1)
- bmp2b (bone morphogenetic protein 2b)
- bmp7a (bone morphogenetic protein 7a)
- bms1 (BMS1 ribosome biogenesis factor)
- brd2a (bromodomain containing 2a)
- caprin2 (caprin family member 2)
- ccnd1 (cyclin D1)
- cdc25b (cell division cycle 25B)
- cdc6 (cell division cycle 6 homolog (S. cerevisiae))
- cdt1 (chromatin licensing and DNA replication factor 1)
- chd7 (chromodomain helicase DNA binding protein 7)
- cnot8 (CCR4-NOT transcription complex, subunit 8)
- ctbp1 (C-terminal binding protein 1)
- ctcf (CCCTC-binding factor (zinc finger protein))
- ctnnb2 (catenin, beta 2)
- cxcr4a (C-X-C motif chemokine receptor 4a)
- cyp26a1 (cytochrome P450 family 26 subfamily A member 1)
- ddx27 (DEAD-box helicase 27)
- ddx39ab (DExD-box helicase 39Ab)
- ddx46 (DEAD-box helicase 46)
- desi2 (desumoylating isopeptidase 2)
- dhx16 (DEAH-box helicase 16)
- dhx33 (DEAH-box helicase 33)
- dkc1 (dyskerin pseudouridine synthase 1)
- dtl (denticleless E3 ubiquitin protein ligase adapter)
- dvl2 (dishevelled segment polarity protein 2)
- elavl1a (ELAV like RNA binding protein 1a)
- elavl2 (ELAV like RNA binding protein 2)
- elovl7b (ELOVL fatty acid elongase 7b)
- eomesa (eomesodermin homolog a)
- epb41l5 (erythrocyte membrane protein band 4.1 like 5)
- esco2 (establishment of sister chromatid cohesion N-acetyltransferase 2)
- etv4 (ETS variant transcription factor 4)
- eve1 (even-skipped-like1)
- ezh2 (enhancer of zeste 2 polycomb repressive complex 2 subunit)
- fbl (fibrillarin rRNA 2'-O-methyltransferase)
- fgf10a (fibroblast growth factor 10a)
- foxi1 (forkhead box i1)
- fzd7b (frizzled class receptor 7b)
- galnt3 (UDP-N-acetyl-alpha-D-galactosamine:polypeptide N-acetylgalactosaminyltransferase 3 (GalNAc-T3))
- gdf3 (growth differentiation factor 3)
- gfi1aa (growth factor independent 1A transcription repressor a)
- grhl3 (grainyhead like transcription factor 3)
- has2 (hyaluronan synthase 2)
- hcfc1a (host cell factor C1a)
- hdac1 (histone deacetylase 1)
- her11 (hairy-related 11)
- her5 (hairy-related 5)
- her7 (hairy and enhancer of split related-7)
- hmmr (hyaluronan mediated motility receptor)
- irag2 (inositol 1,4,5-triphosphate receptor associated 2)
- irx7 (iroquois homeobox 7)
- klf17 (KLF transcription factor 17)
- kri1 (KRI1 homolog)
- leo1 (LEO1 component of Paf1/RNA polymerase II complex)
- mapk14a (mitogen-activated protein kinase 14a)
- med27 (mediator complex subunit 27)
- mxtx2 (mix-type homeobox gene 2)
- mych (myelocytomatosis oncogene homolog)
- nanog (nanog homeobox)
- ncapd2 (non-SMC condensin I complex, subunit D2)
- ncaph (non-SMC condensin I complex, subunit H)
- ninl (ninein-like)
- nipblb (NIPBL cohesin loading factor b)
- noto (notochord homeobox)
- nucleolin (nucleolin multifunctional protein)
- otol1a (otolin 1a)
- pak4 (p21 protein (Cdc42/Rac)-activated kinase 4)
- pcsk5a (proprotein convertase subtilisin/kexin type 5a)
- pnn (pinin, desmosome associated protein)
- pnrc2 (proline-rich nuclear receptor coactivator 2)
- pou5f3 (POU domain, class 5, transcription factor 3)
- rac1a (Rac family small GTPase 1a)
- racgap1 (Rac GTPase activating protein 1)
- rarab (retinoic acid receptor, alpha b)
- rbmx (RNA binding motif protein X-linked)
- rest (RE1-silencing transcription factor)
- ror2 (receptor tyrosine kinase-like orphan receptor 2)
- rrm2 (ribonucleotide reductase M2 polypeptide)
- s100s (S100 calcium binding protein S)
- sae1 (SUMO1 activating enzyme subunit 1)
- sall4 (spalt-like transcription factor 4)
- sass6 (SAS-6 centriolar assembly protein)
- sdc4 (syndecan 4)
- slc17a8 (solute carrier family 17 member 8)
- slc43a1a (solute carrier family 43 member 1a)
- smad5 (SMAD family member 5)
- smarca4a (SWI/SNF related BAF chromatin remodeling complex subunit ATPase 4a)
- snai1a (snail family zinc finger 1a)
- snu13b (SNU13 homolog, small nuclear ribonucleoprotein b (U4/U6.U5))
- snw1 (SNW domain containing 1)
- sox11b (SRY-box transcription factor 11b)
- sox3 (SRY-box transcription factor 3)
- sp1 (sp1 transcription factor)
- ssrp1a (structure specific recognition protein 1a)
- st14a (ST14 transmembrane serine protease matriptase a)
- stm (starmaker)
- tbp (TATA box binding protein)
- tbx16 (T-box transcription factor 16)
- tdgf1 (teratocarcinoma-derived growth factor 1)
- tjp3 (tight junction protein 3)
- tmc2a (transmembrane channel-like 2a)
- tmprss4a (transmembrane serine protease 4a)
- ttk (ttk protein kinase)
- uhrf1 (ubiquitin-like with PHD and ring finger domains 1)
- unga (uracil DNA glycosylase a)
- vangl2 (VANGL planar cell polarity protein 2)
- vgll4l (vestigial like 4 like)
- vox (ventral homeobox)
- vrtn (vertebrae development associated)
- wnt11 (wingless-type MMTV integration site family, member 11)

Gene set: dental epithelium
